Organism: Homo sapiens
Source: Harmonizome dataset Pathway Commons Protein-Protein Interactions
Set type: interacting protein
Association: protein-protein associations from low-throughput or high-throughput protein-protein interaction data
Measurement: association by data aggregation

Genes (50):
- DOCK7 (dedicator of cytokinesis 7)
- MAX (MYC associated transcriptional regulator X)
- IQCE (IQ motif containing E)
- MYC (MYC proto-oncogene, bHLH transcription factor)
- CSPP1 (centrosome and spindle pole associated protein 1)
- RIN3 (Ras and Rab interactor 3)
- PDZD2 (PDZ domain containing 2)
- UBA52 (ubiquitin A-52 residue ribosomal protein fusion product 1)
- PTPN14 (protein tyrosine phosphatase non-receptor type 14)
- AMOTL2 (angiomotin like 2)
- CNMD (chondromodulin)
- TUBA4A (tubulin alpha 4a)
- RAB11FIP5 (RAB11 family interacting protein 5)
- LMNA (lamin A/C)
- SCO2 (synthesis of cytochrome C oxidase 2)
- XDH (xanthine dehydrogenase)
- SEC31B (SEC31 homolog B, COPII component)
- TUT4 (terminal uridylyl transferase 4)
- UBC (ubiquitin C)
- TTN (titin)
- CAVIN3 (caveolae associated protein 3)
- LRPPRC (leucine rich pentatricopeptide repeat containing)
- SPATA31E1 (SPATA31 subfamily E member 1)
- IL4R (interleukin 4 receptor)
- IKZF2 (IKAROS family zinc finger 2)
- KNDC1 (kinase non-catalytic C-lobe domain containing 1)
- PDGFRB (platelet derived growth factor receptor beta)
- CEP170 (centrosomal protein 170)
- SPEG (striated muscle enriched protein kinase)
- ERBIN (erbb2 interacting protein)
- XYLT1 (xylosyltransferase 1)
- ATAD3B (ATPase family AAA domain containing 3B)
- MICALL2 (MICAL like 2)
- NAV2 (neuron navigator 2)
- LMO7 (LIM domain 7)
- ASPM (assembly factor for spindle microtubules)
- MLH3 (mutL homolog 3)
- SDK1 (sidekick cell adhesion molecule 1)
- ARSB (arylsulfatase B)
- RIMS2 (regulating synaptic membrane exocytosis 2)
- NRXN3 (neurexin 3)
- CAVIN1 (caveolae associated protein 1)
- IK (IK cytokine)
- ROBO2 (roundabout guidance receptor 2)
- MIPEP (mitochondrial intermediate peptidase)
- RCOR3 (REST corepressor 3)
- KIF25 (kinesin family member 25)
- NLRX1 (NLR family member X1)
- HSPA8 (heat shock protein family A (Hsp70) member 8)
- PABIR2 (PABIR family member 2)

Gene set: MFGE8
milk fat globule-EGF factor 8 protein.  (NCBI Entrez Gene Database, 4240)
Link: http://www.ncbi.nlm.nih.gov/gene/4240
